# positive regulation of mesodermal cell differentiation (GO:1905772)

Organism: Homo sapiens
Source: miEAA, GO Annotations indirect mature

microRNAs (21):
hsa-miR-1-3p hsa-miR-1298-5p hsa-miR-130a-3p hsa-miR-186-5p hsa-miR-200a-3p hsa-miR-206 hsa-miR-20a-5p hsa-miR-218-5p hsa-miR-221-3p hsa-miR-222-3p hsa-miR-23a-3p hsa-miR-23a-5p hsa-miR-23b-3p hsa-miR-342-3p hsa-miR-381-3p hsa-miR-4266 hsa-miR-595 hsa-miR-636 hsa-miR-648 hsa-miR-651-5p hsa-miR-6888-5p
